# sensory organ precursor cell division (GO:0045035)

Organism: Drosophila melanogaster
Source: FlyEnrichr library GO Biological Process GeneRIF Predicted zscore
Set type: genes predicted for the term from their co-expression with genes already linked to it

Genes (22):
Cbp80, Cep135, chm, Chro, CtBP, Delta, ed, gro, Ino80, jing, N, pod1, pon, Prp40, pzg, rump, shg, tgo, Tollo, trn, Utx, Wnt5
